# spermatogenic failure 8

Organism: Mus musculus
Source: Alliance of Genome Resources disease annotations
Evidence codes: IEA electronic annotation

A spermatogenic failure that is characterized by autosomal dominant inheritance of azoospermia or moderate to severe oligozoospermia that has material basis in heterozygous mutation in the NR5A1 gene on chromosome 9q33.

Associated genes (1):
- Nr5a1 (nuclear receptor subfamily 5, group A, member 1): implicated via orthology, IEA based on NR5A1 (Hsa)

Identifier: DOID:0070169
Synonyms: SPGF8
Parent terms: is a autosomal dominant disease; is a spermatogenic failure
